# CHAMP1 (chromosome alignment maintaining phosphoprotein 1)

Organism: Homo sapiens
Source: GTRD 20.06
Method: at least one ChIP-seq meta-cluster of the factor in the promoter, -1000 to +100 bp from the transcription start site

Bound genes (247):
AC004917.1, AC005972.1, AC005972.3, AC006504.7, AC010401.1, AC024651.2, AC078802.1, AC104389.2, AC106744.1, AC110769.1, ADGRV1, AFG2B, AGAP4, AHI1, AKR1E2, AL133372.2, AL358933.1, AL627171.1, ALG10, ALKBH3, ANKRD17, ANKRD45, ANXA2R, ARHGAP11B-DT, ARHGEF12,
ARID3A, ATL2, ATR, BCAP29, BHLHE40, BRPF1, BUB1, C11orf68, C2orf69, CA1, CALM2, CCDC152, CCNA2, CCNT1, CDAN1, CDCA2, CENPC, CENPE, CENPF, CHGB, CKAP5, COMMD2, COX16, CPB2-AS1, CPOX,
CRPPA, CRPPA-AS1, CRYZL1, CSTPP1, CT45A1, CT45A10, DENND1B, DENND4A, DET1, DIAPH1, DOCK7, DRAP1, EIF4E, EIF5A2, ENOSF1, ENSG00000111850, ENSG00000132204, ENSG00000198948, ENSG00000215156, ENSG00000215158, ENSG00000215790, ENSG00000218676, ENSG00000223620, ENSG00000225760, ENSG00000227706,
ENSG00000235748, ENSG00000235945, ENSG00000237298, ENSG00000239443, ENSG00000244310, ENSG00000246250, ENSG00000249359, ENSG00000255819, ENSG00000257800, ENSG00000259461, ENSG00000267264, ENSG00000268357, ENSG00000271253, ENSG00000272192, ENSG00000273257, ENSG00000273269, ENSG00000274430, ENSG00000276784, ENSG00000279565, ENSG00000282024, ENSG00000283577, ENSG00000283619, EPCIP-AS1, FAM133B, FER,
FLJ46284, FMC1, FRA10AC1, FRG1CP, GBE1, GFM1, GLRA1, GPBP1, GPR19, GPR6, GSTCD, GTF3C3, GYPB, GYPE, H2AC14, H3C6, HSD17B12, HTR5A, HUS1, INTS12, ISLR2, JPX, KCTD9, KDM3B, KLRC4,
LACTB2-AS1, LAMB1, LINC00240, LINC01191, LINC01234, LINC01347, LINC03021, LOC100288637, LOC101927687, LOC105372738, LOC105379327, LOC124900237, LOC127814295, LRBA, LRP4-AS1, LRRD1, LUC7L2, MAN2A2, MAPK6, MED4, MEF2C-AS1, MIR7-3, MIR7-3HG, MIS18BP1, MNAT1,
MRPS27, MRPS33, MS4A6A, MSANTD4, MTERF1, NDUFA5P3, NFE2, NFIA, NGDN, NKAPP1, NOC2LP1, NOC3L, NR2F2-AS1, NUF2, NXT2, OR4K17, OR52A5, OSGIN2, PAXBP1, PCLAF, PCOLCE, PCOLCE-AS1, PDE4C, PDE7A, PLAC1,
PNPT1, POLR2C, PPIG, PRKD1, PSMD6, PTCD2, PXK, RAB11A, RARRES1, RBM17, RBM20, RBM45, RCHY1, RESF1, RGS5, RMND5A, RN7SKP192, RNA5SP60, RNF216, RNF216P1, RNU6-169P, RNU6-925P, RPL24P5, RPRD1A, RPS18P5,
SAGE1, SAMSN1, SAMSN1-AS1, SCAF4, SCG3, SEC22B, SECISBP2L, SGO2, SLC25A15, SLC40A1, SMYD3, SNRPD1, SNX11, SP5, SPOCD1, SPRYD7, SRD5A3-AS1, STAM2, STK38L, SYT14, TAFA2, TCERG1, TERB2, TRAM1, TRIP4,
TSLIG3B, TTC5, TXNL1, UBE4A, UBR3, UHRF2, USP15, VTA1, WDR11, WDR11-DT, YPEL1, Y_RNA, ZC3H13, ZFPM2, ZNF138, ZNF148, ZNF221, ZNF268, ZNF391, ZRANB2, ZRANB2-DT, ZSCAN16-AS1
